regulation of establishment of protein localization to chromosome
Homo sapiens, Gene Ontology annotations

Any process that modulates the frequency, rate or extent of the directed movement of a protein to a specific location on a chromosome.

Identifier: GO:0070202
Synonyms: regulation of establishment of protein localisation to chromosome
Parent terms: is a regulation of establishment of protein localization
Regulates: regulates establishment of protein localization to chromosome
Child terms with annotated genes: regulation of establishment of protein localization to telomere (6)
Aspect: biological process
Evidence codes: IBA biological aspect of ancestor; IDA direct assay

Genes annotated directly (1):
- SPIDR (scaffold protein involved in DNA repair): involved in, IDA PMID:23509288; IBA

Further genes annotated to more specific terms (6):
- ACD (ACD shelterin complex subunit and telomerase recruitment factor)
- USP7 (ubiquitin specific peptidase 7)
- TCP1 (t-complex 1)
- WRAP53 (WD repeat containing antisense to TP53)
- CCT6A (chaperonin containing TCP1 subunit 6A)
- TERF1 (telomeric repeat binding factor 1)
